Gene set: Recurrent Infections
Species: Homo sapiens
Database: Harmonizome dataset DisGeNET Gene-Phenotype Associations
Description: Increased susceptibility to microbial infections, as manifested by recurrent episodes of infection. (Human Phenotype Ontology, HP_0002719)
Link: https://www.disgenet.org/browser/0/1/0/C0239998
Set type: phenotype
Association: gene-phenotype associations curated from genetic association studies
Measurement: genetic association by data aggregation from genome-wide association and other genetic association studies

Genes (125):
ADNP, AFG2A, AGPAT2, AKT1, ALG13, ANTXR2, ARID1A, ARPC1B, BCL10, BRAF, BSCL2, C1QA, C1QB, C1QC, C5, CACNA1C, CARD11, CAV1, CAVIN1, CD55, CDC42, CDCA7, CDK13, COG1, CR2,
CRIPT, CSF3R, CTNNB1, DEAF1, DGCR2, DGCR6, DGCR8, DHCR7, DISC1, DNAJC21, EFL1, EOMES, ERCC2, ESS2, EXTL3, FADD, FLNA, FOS, GINS1, GRIA3, HBB, HELLS, HLA-DQB1, HLA-DRB1, IFNG,
IKBKG, IL6R, IL6ST, INSR, IRAK1BP1, IRF8, ITCH, ITK, IVD, KDM6A, KMT2D, LAT, LIG4, LMNB2, LYST, MANBA, MC2R, MED13L, MGME1, MS4A1, MYD88, NAA10, NHLRC2, NPHS1, NSUN2,
OFD1, ORAI1, PEPD, PHIP, PLCG2, POMP, PPARG, PRDM12, PRF1, PRKCD, PRPS1, PSMB4, PSMB9, PTEN, QRICH1, RAP1A, RAP1B, RELB, RNF113A, RPL10, SBDS, SEC61A1, SERAC1, SGSH, SIN3A,
SKIC2, SKIC3, SLC2A1, SLC35A2, SLC39A8, SLC46A1, SMARCAL1, SMARCB1, SMARCE1, SON, SPINK5, SRP54, STAT1, STIM1, TBX1, TERT, TF, TRIO, TYW1, UBE3B, UROC1, VPS45, WIPF1, XIAP, ZBTB24
